brain commissure
Mus musculus, Alliance of Genome Resources curated wild-type expression

Identifier: EMAPA:37446
Parent terms: part of brain white matter
Child terms with annotated genes: hippocampal commissure (15); intercerebral commissure (154)
Aspect: anatomical structure

Genes expressed here (8):
- L1cam (L1 cell adhesion molecule): (TS27, immunohistochemistry) PMID:8947026; (TS24, immunohistochemistry) PMID:21368052
- Lrig1 (leucine-rich repeats and immunoglobulin-like domains 1): (TS24, immunohistochemistry) PMID:26651291
- Cnr1 (cannabinoid receptor 1): (TS24, immunohistochemistry) PMID:18973587
- Lrig3 (leucine-rich repeats and immunoglobulin-like domains 3): (TS24, immunohistochemistry) PMID:26651291
- Lrig2 (leucine-rich repeats and immunoglobulin-like domains 2): (TS24, immunohistochemistry) PMID:26651291
- H2-M3 (histocompatibility 2, M region locus 3): (TS24, RNA in situ) PMID:26040564; (TS28, RNA in situ) PMID:26040564
- Cntn2 (contactin 2): (TS27, immunohistochemistry) PMID:11756507
- Eva1c (eva-1 homolog C): (TS25, immunohistochemistry) PMID:24040182

Further genes annotated to more specific terms (153):
Aatk, Adam10, Adamts4, Aif1, Ankk1, Apc, App, Aqp4, Atp1b2, Atxn3, Axl, B3galt2, Bace1, Bcas1, C1ql1, C1ql3, Cacng4, Calb2, Capn5, Ccm2, Chl1, Clic4, Cntn5, Cntnap4, Cspg4,
Cyp17a1, Dagla, Dcc, Dpy19l1, Dpysl2, Draxin, Efnb1, Epha3, Epha4, Epha5, Epha7, Ephb2, Fat3, Gabbr1, Gabra4, Gap43, Gfap, Gpr19, Gpr37, Grik5, Grn, Gstp1, Gstp2, Hdac1, Klk6,
Kmt5b, Krit1, Lamp1, Lgr6, Lnx2, Lpar1, Lpar2, Lpar4, Lpar6, Lztr1, Map1b, Mapk1, Mapk3, Mapk8, Mapt, Mbp, Mecp2, Metrn, Mki67, Mobp, Myrf, Nefh, Nefm, Neo1, Neurod6,
Ngfr, Npc1, Nrp1, Nwd1, Olig1, Olig2, Opalin, Pacsin1, Pcna, Pdcd10, Pdgfra, Phactr1, Phactr3, Phactr4, Pip4k2a, Pld4, Plekha1, Plp1, Plppr5, Podxl, Ppard, Prickle1, Prkaa2, Prkaca, Prkacb,
Prkar1a, Prkar1b, Prkar2a, Prkar2b, Prom1, Prox1, Psap, Ptprd, Ptpro, Rab31, Rgma, Rgmb, Rgs3, Robo1, Robo2, Rspo1, Rtl1, Rtn1, Rtn2, Rtn3, Rtn4, Rtn4r, Rtn4rl1, Rtn4rl2, Satb2,
Sema4d, Sema4f, Sema5a, Serpine2, Slc12a2, Slc17a5, Slc1a2, Slc1a3, Slc29a4, Slc30a3, Slc6a9, Snca, Sox10, Sox8, Sstr1, Tead1, Tlr7, Tmem98, Tnk2, Trem2, Trf, Trip6, Trmt1l, Tubb3, Tyrobp,
Ulk4, Zeb2, Zfp488
